FENRETINIDE
Homo sapiens, Harmonizome dataset DGIdb Drug Targets 2026

Link: https://dgidb.org/results?searchType=drug&searchTerms=FENRETINIDE
Set type: drug
Association: protein-drug associations by data aggregation and curation
Measurement: association by data aggregation

Genes (27):
- RBP4 (retinol binding protein 4)
- ENO2 (enolase 2)
- SMARCB1 (SWI/SNF related BAF chromatin remodeling complex subunit B1)
- BCL6 (BCL6 transcription repressor)
- RAB40B (RAB40B, member RAS oncogene family)
- DDIT3 (DNA damage inducible transcript 3)
- RARA (retinoic acid receptor alpha)
- RARB (retinoic acid receptor beta)
- RARG (retinoic acid receptor gamma)
- TGFB1 (transforming growth factor beta 1)
- CXCL8 (C-X-C motif chemokine ligand 8)
- THPO (thrombopoietin)
- NFKB1 (nuclear factor kappa B subunit 1)
- RORC (RAR related orphan receptor C)
- MTOR (mechanistic target of rapamycin kinase)
- CBX1 (chromobox 1)
- ESR1 (estrogen receptor 1)
- ATXN2 (ataxin 2)
- KDM4E (lysine demethylase 4E)
- ALDH1A1 (aldehyde dehydrogenase 1 family member A1)
- IDH1 (isocitrate dehydrogenase (NADP(+)) 1)
- MAPT (microtubule associated protein tau)
- KDM4A (lysine demethylase 4A)
- TP53 (tumor protein p53)
- EHMT2 (euchromatic histone lysine methyltransferase 2)
- CYP3A4 (cytochrome P450 family 3 subfamily A member 4)
- AR (androgen receptor)
